Sveinsson chorioretinal atrophy
Rattus norvegicus, Rat Genome Database disease ontology annotations

An eye disease characterized by presence in the fundus of progressive bilateral retinal and choroidal atrophy leading to central vision loss that has material basis in heterozygous mutation in TEAD1 on 11p15.3.

Identifier: DOID:0111228
Synonyms: AA; atrophia areata; helicoidal peripapillary chorioretinal degeneration; helicoid peripapillary chorioretinal degeneration; HPCD; peripapillary chorioretinal degeneration, Icelandic type
Parent terms: is a corneal dystrophy; is a retinal degeneration
Evidence codes: ISO sequence orthology

Genes annotated directly (2):
- Sema4a (semaphorin 4A): ISO from ClinVar PMID:25741868
- Tead1 (TEA domain transcription factor 1): ISO from CTD; ISO from OMIM; ISO from ClinVar PMID:15016762
